Set: Cerebral palsy spastic diplegic
Species: Homo sapiens
Database: Enrichr library Rare Diseases AutoRIF Gene Lists
Set type: genes associated with a disease
Resource: https://amp.pharm.mssm.edu/geneshot/

Genes (56):
- ADM (adrenomedullin)
- AP4S1 (adaptor related protein complex 4 subunit sigma 1)
- ARC (activity regulated cytoskeleton associated protein)
- ARPIN (actin related protein 2/3 complex inhibitor)
- ATL1 (atlastin GTPase 1)
- ATM (ATM serine/threonine kinase)
- BAD (BCL2 associated agonist of cell death)
- C2 (complement C2)
- C3 (complement C3)
- C7 (complement C7)
- CA2 (carbonic anhydrase 2)
- CA3 (carbonic anhydrase 3)
- CAST (calpastatin)
- CBL (Cbl proto-oncogene)
- CGA (glycoprotein hormones, alpha polypeptide)
- CIT (citron rho-interacting serine/threonine kinase)
- COL1A2 (collagen type I alpha 2 chain)
- ERAS (ES cell expressed Ras)
- FES (FES proto-oncogene, tyrosine kinase)
- FEV (FEV transcription factor, ETS family member)
- FRY (FRY microtubule binding protein)
- GRP (gastrin releasing peptide)
- IK (IK cytokine)
- ITCH (itchy E3 ubiquitin protein ligase)
- ITPA (inosine triphosphatase)
- KY (kyphoscoliosis peptidase)
- LHB (luteinizing hormone subunit beta)
- MAG (myelin associated glycoprotein)
- MAL (mal, T cell differentiation protein (MAL blood group))
- MALL (mal, T cell differentiation protein like)
- MARCO (macrophage receptor with collagenous structure)
- MIP (major intrinsic protein of lens fiber)
- MOS (MOS proto-oncogene, serine/threonine kinase)
- MSC (musculin)
- NSF (N-ethylmaleimide sensitive factor, vesicle fusing ATPase)
- OLIG2 (oligodendrocyte transcription factor 2)
- PALM (paralemmin)
- PAM (peptidylglycine alpha-amidating monooxygenase)
- PDC (phosducin)
- PTS (6-pyruvoyltetrahydropterin synthase)
- REN (renin)
- RHO (rhodopsin)
- SMO (smoothened, frizzled class receptor)
- SPARC (secreted protein acidic and cysteine rich)
- SPAST (spastin)
- SPR (sepiapterin reductase)
- SRI (sorcin)
- SSB (small RNA binding exonuclease protection factor La)
- SST (somatostatin)
- STAM (signal transducing adaptor molecule)
- STS (steroid sulfatase)
- TES (testin LIM domain protein)
- TG (thyroglobulin)
- TGFB1 (transforming growth factor beta 1)
- TST (thiosulfate sulfurtransferase)
- TUB (TUB bipartite transcription factor)
